Organism: Rattus norvegicus
Source: Alliance of Genome Resources disease annotations
Evidence codes: IEA electronic annotation

Associated genes (1):
- Rpl5 (ribosomal protein L5): implicated via orthology, IEA based on RPL5 (Hsa), Rpl5 (Mmu)

Disease: Diamond-Blackfan anemia 6
A Diamond-Blackfan anemia that has material basis in heterozygous mutation in the RPL5 gene on chromosome 1p22.1.
Identifier: DOID:0111879
Synonyms: Aase Smith Syndrome 2; Aase-Smith syndrome II; anemia and triphalangeal thumbs; congenital anemia and triphalangeal thumbs; DBA6; hypoplastic anemia-triphalangeal thumbs, Aase-Smith type
Parent terms: is a autosomal dominant disease; is a Diamond-Blackfan anemia
